# vacuolar proton-transporting V-type ATPase, V0 domain

Organism: Candida dubliniensis CD36
Source: Gene Ontology annotations
Aspect: cellular component
Evidence codes: IEA electronic annotation

The V0 domain of a proton-transporting V-type ATPase found in the vacuolar membrane.

Genes annotated directly (1):
- STV1 (Stv1p): part of, IEA

Identifier: GO:0000220
Synonyms: vacuolar hydrogen ion-transporting ATPase V0 domain
Parent terms: is a proton-transporting V-type ATPase, V0 domain; part of vacuolar proton-transporting V-type ATPase complex
